Organism: Homo sapiens
Source: Enrichr library Rummagene signatures
Set type: gene sets mined from supplementary tables of open-access papers
Resource: https://rummagene.com/

Labelled down (185):
TUBGCP3, FANCL, PSMD6, NUP155, SUCO, DNA2, RAD51C, DUT, RAD23A, ACYP1, CCNE2, PCNT, BMS1, GALE, PLSCR1, COPS3, SSBP1, PKMYT1, MSH2, PPP2CA, MYBL2, TAF15, EED, RRM2, VAPA,
ACIN1, CDC45, MRPS11, NSD2, DESI1, CSTF2, SAXO6, PLK4, PRPS2, RFC2, HCCS, PPIE, TBL1X, TOPBP1, H4C2, KPNA3, HMGA1, PRPS1, SNTB2, SFI1, PSIP1, EEF1E1, ZNF410, EMP2, H4C5,
MMD, RPP30, ING2, CPSF4, SMC3, GLA, RALY, CHAF1A, MCM6, POLA2, CENPC, ENO2, HAT1, RBM10, H4C8, FGF2, CCNE1, RFC5, MSH6, RFC3, MAGOH, USP1, DDX39A, RAD54L, H4C9,
KIFBP, RPA1, CEP43, EWSR1, NASP, MRE11, MCM4, POLE2, UMPS, CTPS1, MCM3, RPA2, SAC3D1, H4C3, RER1, EXO1, H4C13, CDK2, FZD6, POLA1, DHODH, DCLRE1A, MAD2L1, MAP3K4, RBM14-RBM4,
PPP2R5C, BARD1, HADH, CETN3, MELK, H4C15, RANBP1, MTHFD1, CCNH, PBX3, MRPL49, RAD51AP1, ARNT2, GMPS, ATP13A3, NUP205, ACADM, TYRO3, ITGB3BP, MCM5, PRIM1, RAB27A, PSMC3IP, PPP1R7, VRK1,
WEE1, CCND3, NUP88, DCK, PAK1, IRAK1BP1, H4C16, EXOSC8, RBM14, PSMD8, GLRB, PKIA, MTMR6, SNRPA1, SLC39A8, MTF2, WDHD1, BLM, PCNA, FARS2, CYB5A, MCM2, MFAP1, JMJD6, GBA1,
MEA1, AMPH, ZNHIT3, CDC6, CDC7, SRSF10, H4C11, SMURF2, NDUFA6, LMNB1, H4C4, H4C6, CCP110, POLE3, UBA2, H4C14, NDUFV2, POLD3, POLR2D, CDKN2C, BRCA1, TMPO, SLBP, H4C1, PQBP1,
H4C12, VRK2, TBL1Y, EDIL3, RAD1, TRIP13, EMG1, RRM1, BRCA2, NAE1

Set: PMC1866394-1471-2105-6-S4-S14-S1.xls-p16 pRB EWS-FLI Down Expan clus-Unnamed 1
Study: PMC1866394
